Organism: Homo sapiens
Source: miEAA, NPInter mature

microRNAs (11):
hsa-miR-1264 hsa-miR-382-3p hsa-miR-3143 hsa-miR-466 hsa-miR-203a-3p hsa-miR-302d-3p hsa-miR-29a-3p hsa-miR-2113 hsa-miR-758-3p hsa-miR-302b-3p hsa-miR-302c-3p

microRNA set: NRK
